Organism: Homo sapiens
Source: Enrichr library Rummagene signatures
Set type: gene sets mined from supplementary tables of open-access papers
Resource: https://rummagene.com/

Labelled up (90):
ABCE1, ACTN4, ADRM1, AHSA1, ALDOA, ALDOC, AP2M1, ATIC, CAD, CCAR1, CDC37, COPS3, COPS7B, CPT1A, CSE1L, CUL1, CUL3, DDB1, EHD2, EHD4, EIF4A3, ELOC, EPS15L1, FBL, GALK1,
GALM, GRB2, HK3, HSP90AA1, HSP90AA4P, HSP90AB1, HSP90AB3P, HSPA8, HSPH1, HUWE1, ITGA1, ITGB2, LAMA5, LAMB1, LAMB2, LAMC2, LMNB1, LTF, MAPK14, MCM6, MMP9, NID1, NID2, NME1, NME3,
NONO, NSUN2, NUCLEOLIN, NUP160, NUP98, PABPC1, PABPC3, PDLIM1, PFAS, PHPT1, PLOD3, POLR2B, PPP5C, PRPF6, PRPF8, PSMA1, PSMA3, PSMB7, PSMC2, PSMD11, PTGES3, PYGB, RANGAP1, RCC2, RPS5,
RPS7, RRP9, SEC24D, SGTA, SMARCC2, SMC1A, SMC3, SRC, SYNE2, TAOK1, TJP1, UPF1, USP9X, UTRN, VASP

Gene list: PMC5292683-srep42053-s4.xls-Up-regulated Network-Node2
Study: PMC5292683
